Organism: Homo sapiens
Source: Probes & Drugs

Targets (14):
- KDM4E (lysine demethylase 4E): biochemical pActivity 4.4
- RORC (RAR related orphan receptor C): biochemical pActivity 4.7
- FFP: biochemical pActivity 4.1
- MEN1 (menin 1): biochemical pActivity 5.05
- EGFR (epidermal growth factor receptor): inhibitor; biochemical pActivity 7.02
- PGK1 (phosphoglycerate kinase 1): inhibitor; biochemical pActivity 6.92
- HSD17B10 (hydroxysteroid 17-beta dehydrogenase 10): biochemical pActivity 4.85
- MAPT (microtubule associated protein tau): biochemical pActivity 5.15
- ERBB2 (erb-b2 receptor tyrosine kinase 2): biochemical pActivity 8.0
- MAPK1 (mitogen-activated protein kinase 1): biochemical pActivity 6.08
- CYP3A4 (cytochrome P450 family 3 subfamily A member 4): biochemical pActivity 5.6
- KMT2A (lysine methyltransferase 2A): biochemical pActivity 5.05
- LEF: biochemical pActivity 4.6
- ALOX15 (arachidonate 15-lipoxygenase): biochemical pActivity 5.4

Compound: GW 583340
